Relations of Homo sapiens OR2AJ1 in curated interaction databases, through Pathway Commons

OR2AJ1 interacts with HNRNPD (IntAct/BioGRID) [PMID 30021884].